Organism: Homo sapiens
Source: Probes & Drugs

Targets (14):
- SLC6A3 (solute carrier family 6 member 3): biochemical pActivity 4.57
- ABCG2 (ATP binding cassette subfamily G member 2 (JR blood group)): cellular pActivity 5.85
- HTR2B (5-hydroxytryptamine receptor 2B): cellular pActivity 4.85
- SLC6A2 (solute carrier family 6 member 2): biochemical pActivity 4.83
- SLC29A1 (solute carrier family 29 member 1 (Augustine blood group)): biochemical pActivity 4.59
- HTR1A (5-hydroxytryptamine receptor 1A): biochemical pActivity 5.57
- PDE4D (phosphodiesterase 4D): biochemical pActivity 4.96
- PDE4A (phosphodiesterase 4A): biochemical pActivity 4.59
- USP28 (ubiquitin specific peptidase 28): biochemical pActivity 5.32; cellular pActivity 5.36
- ALB (albumin): biochemical pActivity 5.24
- SMO (smoothened, frizzled class receptor): inhibitor, antagonist; biochemical pActivity 7.79; cellular pActivity 8.02; drug target
- DRD3 (dopamine receptor D3): biochemical pActivity 4.54
- OPRM1 (opioid receptor mu 1): biochemical pActivity 4.96
- SHH (sonic hedgehog signaling molecule): cellular pActivity 6.79

Compound: VISMODEGIB
